Relations of Homo sapiens SMS in curated interaction databases, through Pathway Commons

SMS interacts with ADRM1 (BioGRID) [PMID 35831314]; AGR2 (BioGRID) [PMID 30575818]; ASF1B (BioGRID) [PMID 35831314]; ATP6V1C1 (IntAct/BioGRID) [PMID 26496610]; BAP1 (IntAct/BioGRID) [PMID 26496610]; BCCIP (BioGRID) [PMID 22863883]; BRD4 (BioGRID) [PMID 32416067]; C11orf58 (BioGRID) [PMID 22863883]; CAPZA1 (BioGRID) [PMID 35831314]; CAPZB (BioGRID) [PMID 35831314]; CARM1 (BioGRID) [PMID 35831314]; CCNF (BioGRID) [PMID 36114006]; CHORDC1 (BioGRID) [PMID 22863883]; CMBL (IntAct/BioGRID) [PMID 26496610]; CSE1L (BioGRID) [PMID 22863883]; DDX39A (BioGRID) [PMID 22863883]; DLST (BioGRID) [PMID 35831314]; DPP3 (BioGRID) [PMID 22863883]; DUSP22 (BioGRID) [PMID 28675297]; DYNC1H1 (BioGRID) [PMID 35831314]; DYNC1LI1 (BioGRID) [PMID 35831314]; EIF4B (BioGRID) [PMID 35831314]; EIF4G1 (BioGRID) [PMID 35831314]; ELAVL1 (BioGRID) [PMID 19322201]; ELOB (BioGRID) [PMID 35831314].
SMS interacts with ENOPH1 (BioGRID) [PMID 26344197]; ETFA (IntAct/BioGRID) [PMID 26496610]; EZH2 (IntAct/HPRD) [PMID 16169070]; FASN (BioGRID) [PMID 35831314]; FTSJ1 (IntAct) [PMID 17353931]; GDA (BioGRID) [PMID 22863883]; GEMIN5 (BioGRID) [PMID 35831314]; GFRA1 (BioGRID) [PMID 35831314]; GNS (BioGRID) [PMID 35831314]; GSPT1 (BioGRID) [PMID 35831314]; HDLBP (BioGRID) [PMID 26344197]; HEATR3 (IntAct/BioGRID) [PMID 26496610]; HEATR6 (BioGRID) [PMID 35831314]; HNRNPA1 (BioGRID) [PMID 35831314]; HNRNPF (BioGRID) [PMID 35831314]; HNRNPK (BioGRID) [PMID 35831314]; HSPA8 (BioGRID) [PMID 35831314]; HSPD1 (BioGRID) [PMID 22863883]; HSPH1 (BioGRID) [PMID 35831314]; IGBP1 (IntAct/BioGRID) [PMID 26496610]; IMMP2L (IntAct) [PMID 31617661]; IMPDH2 (BioGRID) [PMID 35831314]; IPO5 (BioGRID) [PMID 35831314]; KIF5B (BioGRID) [PMID 35831314]; KLC1 (BioGRID) [PMID 35831314].
SMS interacts with KYNU (BioGRID) [PMID 22863883, 22939629]; LACTB2 (BioGRID) [PMID 22939629]; LAGE3 (BioGRID) [PMID 33961781]; LARP1 (BioGRID) [PMID 35831314]; LDHA (BioGRID) [PMID 22863883]; LDHAL6B (BioGRID) [PMID 22863883]; LRRK2 (IntAct) [PMID 31046837]; MAPK6 (IntAct/BioGRID) [PMID 21900206]; MAPK8IP2 (IntAct/BioGRID) [PMID 21900206]; MAPKAPK3 (IntAct/BioGRID) [PMID 21900206]; MCM3 (BioGRID) [PMID 35831314]; MNT (IntAct/BioGRID) [PMID 30021884]; MRE11 (BioGRID) [PMID 35831314]; MTRR (BioGRID) [PMID 26344197]; NAA15 (BioGRID) [PMID 35831314]; NAGK (BioGRID) [PMID 22863883]; NCBP1 (BioGRID) [PMID 35831314]; NHERF1 (BioGRID) [PMID 22863883]; NTRK1 (BioGRID) [PMID 25921289]; NUDCD2 (BioGRID) [PMID 22939629]; NUMA1 (BioGRID) [PMID 35831314]; OSGEP (BioGRID) [PMID 33961781]; PDHA1 (BioGRID) [PMID 35831314]; PDIA3 (BioGRID) [PMID 22863883]; PDRG1 (IntAct/BioGRID) [PMID 26496610].
SMS interacts with PIP4K2C (BioGRID) [PMID 35831314]; PLPBP (BioGRID) [PMID 22863883]; PPP1CB (BioGRID) [PMID 35831314]; PPP1R13L (IntAct/BioGRID) [PMID 26496610]; PRKN (BioGRID) [PMID 35256949, 35509820]; PRNP (IntAct/BioGRID) [PMID 29791485]; PRRC2B (IntAct/BioGRID) [PMID 26496610]; PSMD10 (BioGRID) [PMID 35831314]; PSMD13 (BioGRID) [PMID 35831314]; PSMD7 (BioGRID) [PMID 35831314]; PSME3 (BioGRID) [PMID 35831314]; PTPN1 (BioGRID) [PMID 35831314]; RAD50 (BioGRID) [PMID 35831314]; RBMX (BioGRID) [PMID 35831314]; RNH1 (BioGRID) [PMID 35831314]; RPA1 (BioGRID) [PMID 35831314]; RPS6KA3 (IntAct/BioGRID) [PMID 21900206]; SAP130 (BioGRID) [PMID 35831314]; SHTN1 (BioGRID) [PMID 35831314]; SLK (BioGRID) [PMID 35831314]; SNCA (BioGRID) [PMID 36634849]; SORD (BioGRID) [PMID 22863883]; SRSF3 (BioGRID) [PMID 35831314]; STXBP2 (IntAct/BioGRID) [PMID 26496610]; TACC2 (BioGRID) [PMID 35831314].
SMS interacts with TFE3 (IntAct) [PMID 17353931]; TFG (BioGRID) [PMID 35831314]; TKFC (BioGRID) [PMID 22863883]; TP53RK (IntAct/BioGRID) [PMID 23455922]; TRIM28 (BioGRID) [PMID 29955894, 35831314]; TRIM33 (BioGRID) [PMID 35831314]; TRIM67 (BioGRID) [PMID 36215168]; TSN (BioGRID) [PMID 35831314]; TSNAX (BioGRID) [PMID 35831314]; UBA6 (BioGRID) [PMID 26344197]; UCHL3 (BioGRID) [PMID 26344197]; XIAP (IntAct/BioGRID) [PMID 26496610]; YWHAB (BioGRID) [PMID 22863883, 35831314]; YWHAG (BioGRID) [PMID 35831314]; YWHAQ (BioGRID) [PMID 22863883].